Carbamoyl-Phosphate Synthase I Deficiency Disease
Homo sapiens, DisGeNET, all sources

UMLS: C0751753
Class: Disease or Syndrome

Score 0.3 or more (1):
CPS1

Score below 0.1, mostly text-mined (17):
- SERPING1 (serpin family G member 1)
- SERPINA1 (serpin family A member 1)
- ASL (argininosuccinate lyase)
- BTK (Bruton tyrosine kinase)
- CAT (catalase)
- DHODH (dihydroorotate dehydrogenase (quinone))
- DMD (dystrophin)
- E2F1 (E2F transcription factor 1)
- GLUL (glutamate-ammonia ligase)
- HMOX1 (heme oxygenase 1)
- MYD88 (MYD88 innate immune signal transduction adaptor)
- OTC (ornithine transcarbamylase)
- PTEN (phosphatase and tensin homolog)
- UMPS (uridine monophosphate synthetase)
- ABCB11 (ATP binding cassette subfamily B member 11)
- FOXP3 (forkhead box P3)
- FLAD1 (flavin adenine dinucleotide synthetase 1)
